# resistance to chemicals: decreased (BPS)

Organism: Candida albicans SC5314
Source: Candida Genome Database phenotype annotations

Genes whose perturbation gives this phenotype (7):
- CSR1 (Csr1p): null, homozygous diploid, systematic mutation set, severe sensitivity to this iron chelator may be due to chelation of zinc ions at high concentrations PMID:20041210
- HAP2 (Hap2p): null, homozygous diploid, systematic mutation set, strongly sensitive PMID:20041210
- HAP3 (Hap3p): null, homozygous diploid, classical genetics, impaired for growth in iron chelating BPS medium PMID:21592964
- HAP43 (Hap43p): null, homozygous diploid, systematic mutation set, strongly sensitive PMID:20041210
- HAP5 (Hap5p): null, homozygous diploid, systematic mutation set, strongly sensitive PMID:20041210
- MAC1 (Mac1p): null, homozygous diploid, systematic mutation set, strongly sensitive PMID:20041210
- SEF1 (Sef1p): null, homozygous diploid, systematic mutation set, severely sensitive PMID:20041210

Parent terms: is a resistance to chemicals: decreased
